Organism: Homo sapiens
Source: Rat Genome Database disease ontology annotations
Evidence codes: EXP inferred from experiment; IAGP association of genotype and phenotype

Genes annotated directly (5):
- IFT122 (intraflagellar transport 122): EXP from CTD; IAGP from ClinVar PMID:25741868
- IFT140 (intraflagellar transport 140): IAGP from ClinVar PMID:29688594
- IFT43 (intraflagellar transport 43): EXP from CTD
- WDR19 (WD repeat domain 19): EXP from CTD; IAGP from ClinVar
- WDR35 (WD repeat domain 35): EXP from CTD

Further genes annotated to more specific terms (2):
CILK1, SPAG17

Disease: cranioectodermal dysplasia
A syndrome that is characterized by characterized by sagittal craniosynostosis and facial, ectodermal, and skeletal anomalies.
Identifier: DOID:0050577
Synonyms: Levin syndrome; Sensenbrenner syndrome
Parent terms: is a autosomal recessive disease; is a ectodermal dysplasia; is a craniosynostosis
Child terms with annotated genes: cranioectodermal dysplasia 1 (1); cranioectodermal dysplasia 2 (2); cranioectodermal dysplasia 3 (1); cranioectodermal dysplasia 4 (1); Cranioectodermal dysplasia 5 (1); Cranioectodermal dysplasia 6 (1)
